Organism: Homo sapiens
Source: PathWhiz, Enrichment Map gene sets

Genes (18):
HK1 GALM ALDOB PANK4 PGAM1 TPI1 GPI MDH2 SLC25A18 ENO1 GAPDHS BPGM FBP2 SLC2A13 G6PC3 CAD MPC1 PCK2

Pathway: Gluconeogenesis
Identifier: PW064594
